Organism: Gallus gallus
Source: Gene Ontology annotations
Aspect: biological process
Evidence codes: IEA electronic annotation

Genes annotated directly (1):
- PDGFRB (platelet derived growth factor receptor beta): involved in, IEA

Further genes annotated to more specific terms (1):
CD34

GO term: metanephric glomerular mesangium development
The process whose specific outcome is the progression of the metanephric glomerular mesangium over time, from its formation to the mature structure. The metanephric glomerular mesangium is the thin membrane connective tissue composed of mesangial cells in the metanephros, which helps to support the capillary loops in a renal glomerulus.
Identifier: GO:0072223
Parent terms: is a glomerular mesangium development; part of metanephric glomerulus vasculature development
Child terms with annotated genes: metanephric glomerular mesangial cell differentiation (1); metanephric glomerular mesangial cell proliferation involved in metanephros development (1)
